Set: cellular response to monosaccharide stimulus
Species: Homo sapiens
Database: Harmonizome dataset GO Biological Process Annotations 2015
Description: Any process that results in a change in state or activity of a cell (in terms of movement, secretion, enzyme production, gene expression, etc.) as a result of a monosaccharide stimulus. (Gene Ontology, GO_0071326)
Link: http://amigo.geneontology.org/amigo/term/GO:0071326
Set type: biological process

Genes (41):
- CPB2 (carboxypeptidase B2)
- SLC29A1 (solute carrier family 29 member 1 (Augustine blood group))
- IRS2 (insulin receptor substrate 2)
- SERPINF1 (serpin family F member 1)
- ERN1 (endoplasmic reticulum to nucleus signaling 1)
- NPTX1 (neuronal pentraxin 1)
- GAS6 (growth arrest specific 6)
- GATA4 (GATA binding protein 4)
- CYBA (cytochrome b-245 alpha chain)
- GPER1 (G protein-coupled estrogen receptor 1)
- VCAM1 (vascular cell adhesion molecule 1)
- SLC2A5 (solute carrier family 2 member 5)
- STAR (steroidogenic acute regulatory protein)
- RACK1 (receptor for activated C kinase 1)
- PPP3CA (protein phosphatase 3 catalytic subunit alpha)
- SRF (serum response factor)
- PRKACA (protein kinase cAMP-activated catalytic subunit alpha)
- LGALS1 (galectin 1)
- TH (tyrosine hydroxylase)
- PAX6 (paired box 6)
- ICAM1 (intercellular adhesion molecule 1)
- AACS (acetoacetyl-CoA synthetase)
- CYP7A1 (cytochrome P450 family 7 subfamily A member 1)
- PDK3 (pyruvate dehydrogenase kinase 3)
- LEP (leptin)
- TJP1 (tight junction protein 1)
- SIN3A (SIN3 transcription regulator family member A)
- ZNF236 (zinc finger protein 236)
- CMA1 (chymase 1)
- GJB6 (gap junction protein beta 6)
- XBP1 (X-box binding protein 1)
- KCNJ11 (potassium inwardly rectifying channel subfamily J member 11)
- SOX4 (SRY-box transcription factor 4)
- APOC3 (apolipoprotein C3)
- PAX2 (paired box 2)
- NOX4 (NADPH oxidase 4)
- PCK2 (phosphoenolpyruvate carboxykinase 2, mitochondrial)
- SLC26A6 (solute carrier family 26 member 6)
- UCP2 (uncoupling protein 2)
- GRIK5 (glutamate ionotropic receptor kainate type subunit 5)
- NEUROD1 (neuronal differentiation 1)
